# cranial neural crest cell

Organism: Danio rerio
Source: Alliance of Genome Resources curated wild-type expression
Aspect: zebrafish anatomy

A cell of the cranial neural crest.

Genes expressed here (41):
- aox5 (aldehyde oxidase 5): (Pharyngula:Prim-5, RNA in situ) PMID:18417109
- chrna4b (cholinergic receptor, nicotinic, alpha 4b): (Pharyngula:Prim-5, RNA in situ) PMID:19301390
- crestin (crestin): (Segmentation:10-13 somites, RNA in situ) PMID:34120256; (Segmentation:10-13 somites, RNA in situ) PMID:15882579; 9 more
- csf1ra (colony stimulating factor 1 receptor, a): (Pharyngula:Prim-5, RNA in situ) PMID:18417109
- dact3a (dishevelled binding antagonist of beta catenin 3a): (Segmentation:14-19 somites, RNA in situ) PMID:25266145
- dlx2a (distal-less homeobox 2a): (Segmentation:14-19 somites, RNA in situ) PMID:15882579; (Pharyngula:Prim-5, RNA in situ) PMID:20493809; 9 more
- efnb2a (ephrin B2a): (Pharyngula:Prim-5, RNA in situ) PMID:10985854
- foxd3 (forkhead box D3): (Pharyngula:Prim-5, RNA in situ) PMID:38970771; (Pharyngula:Prim-5, RNA in situ) PMID:21621510; 1 more
- foxi1 (forkhead box i1): (Segmentation:14-19 somites, RNA in situ) PMID:12538519
- gch2 (GTP cyclohydrolase 2): (Pharyngula:Prim-5, RNA in situ) PMID:18417109
- hand2 (heart and neural crest derivatives expressed 2): (Segmentation:26+ somites, RNA in situ) PMID:31464029
- hdac4 (histone deacetylase 4): (Segmentation:14-19 somites, RNA in situ) PMID:22676467; (Segmentation:10-13 somites, RNA in situ) PMID:22676467
- hes4 (hes family bHLH transcription factor 4): (Pharyngula:Prim-5, RNA in situ) PMID:36578958
- hoxb2a (homeobox B2a): (Pharyngula:Prim-5, RNA in situ) PMID:10985854
- irx1b (iroquois homeobox 1b): (Segmentation:1-4 somites, RNA in situ) PMID:34338288
- irx7 (iroquois homeobox 7): (Segmentation:1-4 somites, RNA in situ) PMID:34338288
- itga5 (integrin subunit alpha 5): (Segmentation:1-4 somites, RNA in situ) PMID:25810090; (Segmentation:5-9 somites, RNA in situ) PMID:25810090
- lef1 (lymphoid enhancer binding factor 1): (Segmentation:20-25 somites, RNA in situ) PMID:26121341
- nf2a (NF2, moesin-ezrin-radixin like (MERLIN) tumor suppressor a): (Pharyngula:Prim-5, RNA in situ) PMID:39415595
- nf2b (NF2, moesin-ezrin-radixin like (MERLIN) tumor suppressor b): (Pharyngula:Prim-5, RNA in situ) PMID:39415595
- nr2f2 (nuclear receptor subfamily 2, group F, member 2): (Segmentation:14-19 somites, RNA in situ) PMID:22836912
- nr2f5 (nuclear receptor subfamily 2, group F, member 5): (Segmentation:14-19 somites, RNA in situ) PMID:22836912
- nrp1a (neuropilin 1a): (Segmentation:14-19 somites, RNA in situ) PMID:15882579
- nrp1b (neuropilin 1b): (Segmentation:14-19 somites, RNA in situ) PMID:15882579
- nrp2a (neuropilin 2a): (Segmentation:14-19 somites, RNA in situ) PMID:15882579
- nrp2b (neuropilin 2b): (Segmentation:14-19 somites, RNA in situ) PMID:15882579
- pax7a (paired box 7a): (Segmentation:14-19 somites, RNA in situ) PMID:18417109; (Pharyngula:Prim-5, RNA in situ) PMID:18417109
- pax7b (paired box 7b): (Pharyngula:Prim-5, RNA in situ) PMID:18417109
- pdgfra (platelet-derived growth factor receptor, alpha polypeptide): (Segmentation:10-13 somites, RNA in situ) PMID:22676467; (Segmentation:14-19 somites, RNA in situ) PMID:22676467
- rgs2 (regulator of G protein signaling 2): (Pharyngula:Prim-5, RNA in situ) PMID:27979767; (Segmentation:14-19 somites, RNA in situ) PMID:27979767
- sema3d (sema domain, immunoglobulin domain (Ig), short basic domain, secreted, (semaphorin) 3D): (Segmentation:14-19 somites, RNA in situ) PMID:15882579
- snai1b (snail family zinc finger 1b): (Segmentation:5-9 somites, RNA in situ) PMID:22427906
- sox10 (SRY-box transcription factor 10): (Segmentation:14-19 somites, RNA in situ) PMID:20493809; (Segmentation:14-19 somites, RNA in situ) PMID:28686747; 10 more
- sox9a (SRY-box transcription factor 9a): (Pharyngula:Prim-5, RNA in situ) PMID:25913037; (Segmentation:1-4 somites, RNA in situ) PMID:19132125
- sox9b (SRY-box transcription factor 9b): (Segmentation:1-4 somites, RNA in situ) PMID:19132125
- sumo1 (small ubiquitin like modifier 1): (Pharyngula:Prim-5, RNA in situ) PMID:19704416
- sumo2b (small ubiquitin like modifier 2b): (Pharyngula:Prim-5, RNA in situ) PMID:19704416
- sumo3a (small ubiquitin like modifier 3a): (Pharyngula:Prim-5, RNA in situ) PMID:19704416
- tfap2a (transcription factor AP-2 alpha): (Pharyngula:Prim-5, RNA in situ) PMID:25781991
- tfec (transcription factor EC): (Segmentation:5-9 somites, RNA in situ) PMID:21932325; (Segmentation:10-13 somites, RNA in situ) PMID:21932325
- twist1a (twist family bHLH transcription factor 1a): (Segmentation:14-19 somites, RNA in situ) PMID:17685477; (Segmentation:10-13 somites, RNA in situ) PMID:17685477; 1 more

Identifier: ZFA:0009003
Synonyms: cranial neural crest cells
Parent terms: is a neural crest cell; part of cranial neural crest
Child terms with annotated genes: premigratory cranial neural crest cell (2)
